Disease: X-linked myopathy with postural muscle atrophy
Species: Homo sapiens
Database: GenCC gene-disease validity submissions
Identifier: MONDO:0010401

Genes (1):
- FHL1 (four and a half LIM domains 1): strong (x-linked, Labcorp Genetics (formerly Invitae)) PMID:18179888 PMID:19687455; supportive (x-linked, Orphanet) PMID:18179888; definitive (x-linked, G2P) PMID:18179888 PMID:19687455
